Factor: KLF4 (KLF transcription factor 4)
Organism: Homo sapiens
Source: GTRD 20.06 (part 5 of 8)
Method: at least one ChIP-seq meta-cluster of the factor in the promoter, -1000 to +100 bp from the transcription start site

Bound genes, continued:
GAPDHS, GAPVD1, GAR1, GAR1-DT, GAREM1, GAREM2, GARIN1B, GARIN2, GARIN5A, GARIN5B, GARNL3, GARRE1, GARS1, GART, GAS1RR, GAS2, GAS2L1, GAS2L3, GAS5, GAS6, GAS6-DT, GAS7, GASK1A, GASK1B-AS1, GAST,
GATA2, GATA3, GATA3-AS1, GATA4, GATA5, GATA6, GATA6-AS1, GATAD1, GATAD2A, GATAD2B, GATB, GATC, GATD1, GATD1-DT, GATM, GAU1, GBA1, GBA1LP, GBA2, GBE1, GBF1, GBGT1, GBP1, GBP5, GBP6,
GBX1, GBX2, GBX2-AS1, GCA, GCAT, GCAWKR, GCC1, GCC2, GCC2-AS1, GCDH, GCFC2, GCGR, GCHFR, GCK, GCKR, GCLC, GCLM, GCM2, GCN1, GCNT1, GCNT2, GCNT3, GCNT4, GCOM1, GCSH,
GCSHP2, GDA, GDAP1, GDAP2, GDE1, GDF1, GDF11, GDF15, GDF5, GDF7, GDF9, GDI1, GDI2, GDNF, GDPD1, GDPD3, GDPD4, GDPD5, GDPGP1, GEM, GEMIN2, GEMIN4, GEMIN5, GEMIN6, GEMIN7,
GEMIN8, GEN1, GET1, GET3, GET4, GFAP, GFER, GFI1, GFI1B, GFM1, GFM2, GFOD1, GFOD2, GFOD3P, GFPT1, GFPT2, GFRA1, GFUS, GGA1, GGA2, GGA3, GGACT, GGCT, GGCTP1, GGCX,
GGH, GGN, GGNBP2, GGPS1, GGT1, GGT5, GGT6, GGT7, GGTA1, GH2, GHDC, GHET1, GHITM, GHR, GHRHR, GHRL, GID4, GID8, GIGYF1, GIGYF2, GIHCG, GIMAP2, GIN1, GINM1, GINS1,
GINS3, GINS4, GIPC1, GIPC2, GIPR, GIRGL, GIT1, GIT2, GJA1, GJA3, GJA5, GJB1, GJB2, GJB3, GJB4, GJB5, GJB6, GJC1, GJC2, GJC3, GJD3, GJD4-AS1, GK, GK5, GKAP1,
GLA, GLB1, GLB1L, GLB1L2, GLB1L3, GLCCI1, GLCE, GLDC, GLDN, GLE1, GLG1, GLI1, GLI2, GLI3, GLI4, GLIPR1L1, GLIPR1L2, GLIPR2, GLIS1, GLIS2, GLIS2-AS1, GLIS3, GLMN, GLMP, GLO1,
GLOD4, GLOD5, GLP2R, GLRA3, GLRX, GLRX2, GLRX3, GLRX5, GLS, GLS2, GLT8D1, GLT8D2, GLTC1, GLTP, GLTPD2, GLUD1, GLUD1P2, GLUD1P3, GLUD2, GLUL, GLYATL1, GLYATL1-AS1, GLYCTK, GLYR1, GM2A,
GMCL1, GMDS, GMDS-DT, GMEB1, GMEB2, GMFB, GMFG, GMIP, GMNC, GMNN, GMPPA, GMPPB, GMPR, GMPR2, GMPS, GMPSP1, GNA11, GNA12, GNA13, GNA14-AS1, GNA15, GNA15-DT, GNAI1, GNAI2, GNAI3,
GNAL, GNAO1, GNAO1-DT, GNAQ, GNAS, GNAS-AS1, GNAT1, GNAT2, GNAZ, GNB1, GNB1-DT, GNB1L, GNB2, GNB3, GNB4, GNB5, GNE, GNG10, GNG12, GNG12-AS1, GNG13, GNG2, GNG4, GNG5, GNG7,
GNG8, GNGT2, GNL1, GNL2, GNL3, GNL3L, GNL3LP1, GNMT, GNPAT, GNPNAT1, GNPTAB, GNPTG, GNRHR2, GNS, GOLGA1, GOLGA2, GOLGA2P5, GOLGA3, GOLGA4, GOLGA4-AS1, GOLGA5, GOLGA6L2, GOLGA6L7, GOLGA7, GOLGA7B,
GOLGA7B-DT, GOLGA8B, GOLGB1, GOLIM4, GOLM1, GOLM2, GOLPH3, GOLPH3L, GOLT1A, GOLT1B, GON4L, GON7, GOPC, GORAB, GORAB-AS1, GORASP1, GORASP2, GOSR1, GOSR2, GOT1, GOT1-DT, GOT2, GP1BB, GPA33, GPAA1,
GPALPP1, GPAM, GPANK1, GPAT3, GPAT4, GPATCH11, GPATCH2, GPATCH2L, GPATCH3, GPATCH4, GPATCH8, GPBAR1, GPBP1, GPBP1L1, GPC1, GPC1-AS1, GPC2, GPC3, GPC4, GPC5, GPC6, GPC6-AS1, GPCPD1, GPD1, GPD1L,
GPD2, GPER1, GPHA2, GPHN, GPHRA, GPHRB, GPI, GPKOW, GPLD1, GPM6A, GPN1, GPN2, GPN3, GPNMB, GPR107, GPR108, GPR12, GPR132, GPR135, GPR137, GPR137B, GPR137C, GPR139, GPR141, GPR143YP,
GPR146, GPR148, GPR152, GPR153, GPR155, GPR156, GPR157, GPR158, GPR15LG, GPR160, GPR161, GPR162, GPR17, GPR173, GPR176, GPR176-DT, GPR180, GPR19, GPR199P, GPR20, GPR21, GPR27, GPR3, GPR35, GPR37,
GPR39, GPR6, GPR61, GPR63, GPR68, GPR75, GPR75-ASB3, GPR78, GPR83, GPR85, GPR89P, GPRASP3, GPRC5A, GPRC5B, GPRC5C, GPRC5D, GPRC5D-AS1, GPRIN1, GPRIN2, GPRIN3, GPS1, GPS2, GPSM1, GPSM2, GPSM3,
GPT, GPT2, GPX1, GPX2, GPX3, GPX4, GPX6, GPX7, GPX8, GRAMD1A, GRAMD1B, GRAMD1C, GRAMD2A, GRAMD2B, GRAMD4, GRAP2, GRASLND, GRB10, GRB14, GRB2, GRB7, GREB1, GREB1L, GREB1L-DT, GREM1,
GREM1-AS1, GREM2, GREP1, GRHL1, GRHL2, GRHL2-DT, GRHL3, GRHPR, GRIA2, GRIA3, GRIA4, GRID1, GRID1-AS2, GRID2IP, GRIK1-AS3, GRIK4, GRIK5, GRIN1, GRIN2A, GRIN2C, GRIN3A, GRIN3B, GRINA, GRIP1, GRIP2,
GRK1, GRK2, GRK4, GRK5, GRK6, GRM2, GRM3, GRM4, GRM6, GRM8, GRN, GRPEL1, GRPEL2, GRSF1, GRWD1, GS1-24F4.2, GSAP, GSC, GSDMA, GSDMB, GSDMC, GSDMD, GSDME, GSE1, GSEC,
GSG1, GSK3A, GSK3B, GSK3B-DT, GSKIP, GSN, GSN-AS1, GSPT1, GSPT2, GSR, GSS, GSTA4, GSTA9P, GSTCD, GSTK1, GSTM2, GSTM3, GSTM4, GSTM5, GSTO1, GSTO2, GSTO3P, GSTP1, GSTZ1, GSX1,
GSX2, GTF2A1, GTF2A1-AS1, GTF2A2, GTF2B, GTF2E1, GTF2E2, GTF2F1, GTF2F2, GTF2H1, GTF2H2C, GTF2H3, GTF2H4, GTF2H5, GTF2I, GTF2IP12, GTF2IRD1, GTF2IRD1P1, GTF3A, GTF3C1, GTF3C2, GTF3C2-AS1, GTF3C2-AS2, GTF3C3, GTF3C4,
GTF3C5, GTF3C6, GTPBP1, GTPBP2, GTPBP3, GTPBP4, GTPBP6, GTPBP8, GTSE1, GTSE1-DT, GUCA2A, GUCD1, GUCY1A1, GUCY1A2, GUCY1B1, GUCY2D, GUF1, GUK1, GULP1, GUSB, GUSBP1, GUSBP11, GUSBP5, GVQW3, GXYLT1,
GXYLT2, GYG1, GYG2, GYPC, GYS1, GZF1, GZMM, H1-0, H1-1, H1-10, H1-2, H1-4, H1-5, H1-8, H1-9P, H2AC10P, H2AC11, H2AC12, H2AC13, H2AC14, H2AC15, H2AC16, H2AC17, H2AC20, H2AC21,
H2AC25, H2AC6, H2AC7, H2AC8, H2AJ, H2AX, H2AZ1, H2AZ2, H2AZ2-DT, H2BC10, H2BC11, H2BC12, H2BC13, H2BC14, H2BC15, H2BC16P, H2BC17, H2BC18, H2BC20P, H2BC21, H2BC26, H2BC3, H2BC4, H2BC5, H2BC6,
H2BC7, H2BC8, H2BC9, H3-3A, H3-3B, H3C1, H3C11, H3C12, H3C6, H3C7, H3C8, H3C9P, H3P42, H3P9, H4C1, H4C11, H4C12, H4C13, H4C16, H4C2, H4C3, H4C4, H4C5, H4C6, H4C7,
H4C8, H6PD, HAAO, HABP2, HABP4, HACD1, HACD2, HACD3, HACD4, HACE1, HACL1, HACL2, HADH, HADHA, HADHB, HAGH, HAGHL, HAGLR, HAL, HAMP, HAND1, HAND2, HAND2-AS1, HAO2, HAP1,
HAPLN1, HAPLN2, HAPLN3, HAPLN4, HAPSTR1, HAPSTR2, HAR1B, HARBI1, HARS1, HARS2, HAS1, HAS2, HAS2-AS1, HAS3, HASPIN, HAT1, HAUS1, HAUS2, HAUS3, HAUS4, HAUS5, HAUS5-DT, HAUS7, HAUS8, HAUS8P1,
HAVCR1, HAVCR2, HAX1, HBA1, HBB, HBEGF, HBM, HBP1, HBQ1, HBS1L, HBZ, HCAR1, HCCS, HCCS-DT, HCFC1, HCFC1R1, HCFC2, HCG15, HCG18, HCG20, HCG25, HCG27, HCG4P8, HCG9, HCK,
HCN1, HCN2, HCN3, HCN4, HCP5, HCRTR1, HCST, HDAC1, HDAC10, HDAC11, HDAC11-AS1, HDAC1P2, HDAC2, HDAC3, HDAC4, HDAC4-AS1, HDAC5, HDAC6, HDAC7, HDAC8, HDAC9, HDDC3, HDGF, HDGFL2, HDGFL3,
HDHD2, HDHD3, HDHD5, HDHD5-AS1, HDIP1, HDLBP, HEATR1, HEATR3, HEATR4, HEATR5A, HEATR5A-DT, HEATR6, HEBP1, HEBP2, HECA, HECTD1, HECTD2, HECTD3, HECTD4, HECW1, HECW2, HECW2-AS1, HEG1, HEIH, HELB,
HELLS, HELQ, HELT, HELZ, HELZ2, HEMK1, HENMT1, HERC1, HERC3, HERC4, HERC5, HERC6, HERPUD1, HERPUD2, HERPUD2-AS1, HES1, HES2, HES4, HES5, HES6, HES7, HESX1, HEXA, HEXA-AS1, HEXB,
HEXD, HEXIM1, HEXIM2, HEXIM2-AS2, HEY1, HEY2, HEY2-AS1, HFE, HGD, HGFAC, HGH1, HGS, HGSNAT, HHAT, HHATL, HHEX, HHIP, HHIP-AS1, HHIPL1, HHIPL2, HHLA2, HIBADH, HIBCH, HIC1, HID1,
HID1-AS1, HIF1A, HIF1A-AS3, HIF1AN, HIF3A, HIGD1A, HIGD1AP13, HIGD2A, HIGD2B, HIKESHI, HILPDA, HILPDA-AS1, HINFP, HINT1, HINT2, HINT3, HIP1, HIP1R, HIPK1, HIPK1-AS1, HIPK2, HIPK3, HIPK4, HIRA, HIRIP3,
HIST1H3B, HIST1H3C, HIVEP1, HIVEP2, HIVEP3, HJURP, HJV, HK1, HK2, HK2-DT, HK3, HKDC1, HLA-B, HLA-C, HLA-DMA, HLA-DOB, HLA-DPA1, HLA-DPB1, HLA-DRB1, HLA-E, HLA-F, HLA-F-AS1, HLA-G, HLA-H, HLA-L,
HLA-V, HLCS, HLCS-AS1, HLF, HLTF, HLTF-AS1, HM13, HM13-AS1, HMBOX1, HMBS, HMCES, HMCN1, HMCN2, HMG20A, HMG20B, HMGA1, HMGA2, HMGA2-AS1, HMGB1, HMGB1P31, HMGB1P35, HMGB1P7, HMGB2, HMGB3, HMGB3P22,
HMGCL, HMGCLL1, HMGCR, HMGCS1, HMGCS2, HMGN1, HMGN1P12, HMGN2, HMGN3, HMGN3-AS1, HMGN4, HMGN5, HMGXB3, HMGXB4, HMMR, HMOX1, HMOX2, HMSD, HMX3, HNF1B, HNF4A, HNF4A-AS1, HNF4G, HNMT, HNRNPA0,
HNRNPA1, HNRNPA2B1, HNRNPA3, HNRNPAB, HNRNPC, HNRNPD, HNRNPDL, HNRNPF, HNRNPH1, HNRNPH2, HNRNPH3, HNRNPK, HNRNPL, HNRNPLL, HNRNPM, HNRNPR, HNRNPU, HNRNPUL1, HNRNPUL2, HNRNPUL2-BSCL2, HOGA1, HOMER1, HOMER2, HOMER3, HOMEZ,
HOOK1, HOOK2, HOOK3, HOPX, HOTAIRM1, HOXA-AS3, HOXA1, HOXA10, HOXA10-AS, HOXA10-HOXA9, HOXA11, HOXA11-AS, HOXA13, HOXA4, HOXA5, HOXA6, HOXA7, HOXA9, HOXB-AS1, HOXB-AS3, HOXB13, HOXB2, HOXB3, HOXB6, HOXB7,
HOXB9, HOXC-AS1, HOXC-AS2, HOXC10, HOXC12, HOXC13, HOXC13-AS, HOXC4, HOXC5, HOXC6, HOXC9, HOXD1, HOXD10, HOXD11, HOXD13, HOXD3, HOXD8, HOXD9, HP, HP1BP3, HPAT5, HPCA, HPCAL1, HPCAL4, HPDL,
HPF1, HPGD, HPN, HPS1, HPS3, HPS4, HPS5, HPS6, HPSE, HPSE2, HPX, HR, HRAS, HRCT1, HRH1, HRH2, HRH3, HRK, HROB, HS1BP3, HS1BP3-IT1, HS2ST1, HS3ST1, HS3ST2, HS3ST3A1,
HS3ST3B1, HS3ST5, HS6ST1, HS6ST3, HSBP1, HSBP1L1, HSCB, HSD11B1-AS1, HSD11B1L, HSD11B2, HSD17B1, HSD17B1-AS1, HSD17B10, HSD17B11, HSD17B12, HSD17B13, HSD17B14, HSD17B2, HSD17B4, HSD17B6, HSD17B7, HSD17B7P2, HSD17B8, HSD3B7, HSD52,
HSDL1, HSDL2, HSF1, HSF2, HSF2BP, HSF4, HSH2D, HSP90AA1, HSP90AB1, HSP90B1, HSPA12A, HSPA12A-AS1, HSPA12B, HSPA13, HSPA14, HSPA1A, HSPA1B, HSPA1L, HSPA2, HSPA2-AS1, HSPA4, HSPA4L, HSPA5-DT, HSPA6, HSPA7,
HSPA8, HSPA9, HSPB1, HSPB2, HSPB2-C11orf52, HSPB3, HSPB6, HSPB7, HSPB8, HSPBAP1, HSPBP1, HSPD1, HSPE1, HSPE1-MOB4, HSPE1P27, HSPE1P28, HSPG2, HSPH1, HTATIP2, HTATSF1, HTD2, HTR1B, HTR1D, HTR3A, HTR3C,
HTR5A, HTR6, HTR7, HTR7P1, HTRA1, HTRA2, HTRA3, HTT, HTT-AS, HUNK, HUS1, HUWE1, HVCN1, HYAL1, HYAL2, HYAL3, HYAL4, HYCC1, HYCC2, HYI, HYI-AS1, HYKK, HYLS1, HYMAI, HYOU1,
HYPK, IAH1, IARS1, IARS2, IBA57, IBA57-DT, IBTK, ICA1, ICA1L, ICAM1, ICAM2, ICAM3, ICAM4, ICAM4-AS1, ICAM5, ICE1, ICE2, ICMT, ICMT-DT, ID1, ID2, ID2-AS1, ID3, ID4, IDE,
IDH1, IDH1-AS1, IDH2, IDH3A, IDH3B, IDH3G, IDI1, IDI2-AS1, IDNK, IDS, IDUA, IER2, IER3, IER3IP1, IER5, IER5L, IFFO1, IFFO2, IFI16, IFI27, IFI27L1, IFI27L2, IFI30, IFI35, IFI6,
IFIH1, IFIT1, IFIT2, IFIT3, IFIT5, IFITM10, IFITM2, IFITM3, IFNAR1, IFNAR2, IFNGR1, IFNGR2, IFNL1, IFNL4P1, IFNLR1, IFRD1, IFRD2, IFT122, IFT140, IFT172, IFT20, IFT22, IFT25, IFT27, IFT38,
IFT43, IFT46, IFT52, IFT54, IFT56, IFT57, IFT70A, IFT74, IFT74-AS1, IFT80, IFT81, IFT88, IFTAP, IGBP1, IGDCC3, IGDCC4, IGF1, IGF1R, IGF2, IGF2BP1, IGF2BP2, IGF2BP2-AS1, IGF2BP3, IGF2R, IGFALS,
IGFBP2, IGFBP3, IGFBP4, IGFBP6, IGFBP7, IGFBPL1, IGFL2, IGFL2-AS1, IGFL3, IGFL4, IGFLR1, IGFN1, IGHD3-22, IGHMBP2, IGHV1-3, IGKV6D-41, IGLCOR22-2, IGLJ5, IGLV1-44, IGLV1-47, IGLV1-51, IGLV2-33, IGLV3-6, IGLV5-37, IGLV9-49,
IGLVVII-41-1, IGSF1, IGSF10, IGSF11, IGSF21, IGSF22, IGSF3, IGSF5, IGSF8, IGSF9, IGSF9B, IHH, IHO1, IK, IKBIP, IKBKB, IKBKB-DT, IKBKE, IKBKE-AS1, IKBKG, IKZF2, IKZF3, IKZF4, IKZF5, IL10,
IL10RA, IL10RB, IL11, IL11RA, IL12A, IL12A-AS1, IL12B, IL12RB1, IL12RB2, IL13, IL13RA1, IL13RA2, IL15, IL15RA, IL17B, IL17C, IL17D, IL17RA, IL17RB, IL17RC, IL17RD, IL17RE, IL17REL, IL18BP, IL18R1,
IL1A, IL1B, IL1R1, IL1R1-AS1, IL1R2, IL1RAP, IL1RN, IL2, IL20, IL20RB, IL21R, IL22RA1, IL23A, IL27RA, IL2RA, IL2RB, IL2RG, IL31RA, IL34, IL36G, IL36R, IL36RN, IL3RA, IL40, IL4I1,
IL4R, IL5, IL5RA, IL6, IL6-AS1, IL6R, IL6ST, IL6ST-DT, IL7, IL7R, IL9RP4, ILDR1, ILDR2, ILF2, ILF3, ILF3-DT, ILK, ILKAP, ILRUN, ILRUN-AS1, IMMP2L, IMMT, IMP3, IMP4, IMPA1,
IMPA2, IMPACT, IMPDH1, IMPDH2, IMPG1, INA, INAFM1, INAFM2, INAVA, INCA1, INCENP, INF2, ING1, ING2, ING2-DT, ING3, ING4, ING5, INGX, INHA, INHBA, INHBA-AS1, INHBB, INHBE, INIP,
INKA1, INKA2, INKA2-AS1, INMT, INMT-MINDY4, INO80, INO80B, INO80B-WBP1, INO80C, INO80D, INO80E, INPP1, INPP4A, INPP4B, INPP5A, INPP5B, INPP5D, INPP5E, INPP5F, INPP5J, INPP5K, INPPL1, INSIG1, INSIG1-DT, INSIG2,
INSL4, INSM1, INSM2, INSR, INSRR, INSYN1, INSYN2A, INSYN2B, INTS1, INTS10, INTS11, INTS12, INTS13, INTS14, INTS15, INTS2, INTS3, INTS4, INTS5, INTS6, INTS6-AS1, INTS6L-AS1, INTS8, INTS9, INTU,
INVS, IP6K1, IP6K2, IP6K3, IPMK, IPO11, IPO13, IPO4, IPO5, IPO7, IPO8, IPO9, IPO9-AS1, IPPK, IQANK1, IQCB1, IQCC, IQCE, IQCH, IQCH-AS1, IQCK, IQCM, IQCN, IQGAP1, IQGAP2,
IQGAP3, IQSEC1, IQSEC2, IQSEC3, IQSEC3P2, IQUB, IRAG1, IRAG1-AS1, IRAG2, IRAK1, IRAK1BP1, IRAK2, IRAK3, IRAK4, IREB2, IRF1, IRF2, IRF2-DT, IRF2BP1, IRF2BP2, IRF2BPL, IRF3, IRF4, IRF5, IRF6,
IRF7, IRF9, IRGC, IRGQ, IRS1, IRS2, IRX2, IRX3, IRX4, IRX4-DT, IRX5, ISCA1, ISCA2, ISCU, ISG15, ISG20, ISG20L2, ISL1, ISL1-DT, ISL2, ISLR, ISLR2, ISLR2-AS1, ISM1, ISM2,
ISOC1, ISOC2, IST1, ISY1, ISY1-RAB43, ISYNA1, ITCH, ITFG1, ITFG2, ITFG2-AS1, ITGA1, ITGA10, ITGA11, ITGA2, ITGA2-AS1, ITGA2B, ITGA3, ITGA4, ITGA5, ITGA6, ITGA7, ITGA9, ITGA9-AS1, ITGAE, ITGAL,
ITGAM, ITGAV, ITGAX, ITGB1, ITGB1-DT, ITGB1BP1, ITGB2, ITGB3, ITGB3BP, ITGB4, ITGB5, ITGB7, ITGB8, ITGB8-AS1, ITGBL1, ITIH1, ITIH5, ITK, ITLN2, ITM2A, ITM2B, ITM2C, ITPA, ITPK1, ITPKA,
ITPKB, ITPKB-IT1, ITPKC, ITPR1, ITPR1-DT, ITPR2, ITPR3, ITPRID2, ITPRIP, ITPRIPL1, ITPRIPL2, ITSN1, ITSN2, IVD, IVL, IVNS1ABP, IWS1, IZUMO1, IZUMO1R, IZUMO2, IZUMO4, JADE1, JADE2, JADE3, JAG1,
JAG2, JAGN1, JAK1, JAK2, JAK3, JAKMIP1, JAKMIP1-DT, JAKMIP2, JAM2, JAM3, JARID2, JARID2-AS1, JAZF1, JCAD, JDP2, JHY, JKAMP, JMJD1C, JMJD1C-AS1, JMJD4, JMJD4P1, JMJD6, JMJD7, JMJD7-PLA2G4B, JMJD8,
JMY, JOSD1, JOSD2, JPH1, JPH2, JPH3, JPH4, JPT1, JPT2, JPX, JRK, JRKL, JSRP1, JTB, JTB-DT, JUN, JUNB, JUND, JUP, KALRN, KANK1, KANK1-AS1, KANK2, KANK3, KANK4,
KANSL1, KANSL1-AS1, KANSL1L, KANSL2, KANSL3, KANTR, KARS1, KAT14, KAT2A, KAT2B, KAT5, KAT6A, KAT6B, KAT7, KAT8, KATNA1, KATNAL1, KATNAL2, KATNB1, KATNBL1, KATNIP, KAZALD1, KAZALD1-DT, KAZN, KBTBD11-AS1,
KBTBD11-OT1, KBTBD12, KBTBD2, KBTBD3, KBTBD4, KBTBD6, KBTBD6-DT, KBTBD7, KBTBD8, KC877392.1, KCMF1, KCNA1, KCNA2, KCNA4, KCNA6, KCNA6-AS1, KCNA7, KCNAB1, KCNAB1-AS2, KCNAB2, KCNB1, KCNB2, KCNC1, KCNC3, KCNC4,
KCNC4-DT, KCND1, KCND2, KCND3, KCNE1, KCNE3, KCNF1, KCNG1, KCNG3, KCNH1, KCNH2, KCNH3, KCNH4, KCNH5, KCNH6, KCNH8, KCNIP2, KCNIP2-AS1, KCNIP3, KCNIP4, KCNJ10, KCNJ11, KCNJ14, KCNJ2, KCNJ2-AS1,
KCNJ4, KCNJ5, KCNJ5-AS1, KCNJ6, KCNJ8, KCNK1, KCNK10, KCNK12, KCNK13, KCNK15, KCNK2, KCNK3, KCNK4, KCNK4-CATSPERZ, KCNK5, KCNK6, KCNK7, KCNMA1, KCNMB4, KCNN1, KCNN2, KCNN3, KCNN4, KCNQ1, KCNQ1OT1,
KCNQ2, KCNQ3, KCNQ4, KCNQ5, KCNS1, KCNS2, KCNS3, KCNT1, KCNT2, KCNV1, KCP, KCTD1, KCTD10, KCTD11, KCTD12, KCTD13, KCTD14, KCTD15, KCTD16, KCTD17, KCTD18, KCTD19, KCTD2, KCTD20, KCTD21,
KCTD21-AS1, KCTD3, KCTD5, KCTD6, KCTD7, KCTD8, KCTD9, KDELR1, KDELR2, KDELR3, KDF1, KDM1A, KDM1B, KDM2A, KDM2B, KDM3A, KDM3B, KDM4A, KDM4B, KDM4C, KDM4D, KDM4E, KDM5A, KDM5B, KDM5C,
KDM5D, KDM6A, KDM6B, KDM7A, KDM7A-DT, KDM8, KDR, KDSR, KDSR-DT, KEAP1, KEL, KGD4, KHDC1, KHDC1-AS1, KHDC4, KHDRBS1, KHDRBS3, KHK, KHNYN, KHSRP, KIAA0040, KIAA0232, KIAA0319, KIAA0319L, KIAA0513,
KIAA0586, KIAA0753, KIAA0825, KIAA0930, KIAA1143, KIAA1191, KIAA1191P2, KIAA1217, KIAA1328, KIAA1549, KIAA1549L, KIAA1586, KIAA1614, KIAA1614-AS1, KIAA1671, KIAA1755, KIAA1958, KIAA2012, KIAA2013, KICS2, KIDINS220, KIF11, KIF12, KIF13A, KIF13B,
KIF14, KIF15, KIF16B, KIF17, KIF18A, KIF1A, KIF1B, KIF1C, KIF20A, KIF20B, KIF21A, KIF21B, KIF22, KIF23, KIF23-AS1, KIF26A, KIF26B, KIF26B-AS1, KIF27, KIF2A, KIF2C, KIF3A, KIF3B, KIF3C, KIF4A,
KIF5A, KIF5B, KIF5C, KIF6, KIF7, KIF9, KIFAP3, KIFBP, KIFC1, KIFC2, KIFC3, KILH, KIN, KIRREL1, KIRREL2, KIRREL3, KIRREL3-AS3, KISS1, KIT, KITLG, KIZ, KL, KLC1, KLC2, KLC3,
KLC4, KLF10, KLF11, KLF12, KLF13, KLF14, KLF15, KLF16, KLF17, KLF2, KLF2-DT, KLF3, KLF4, KLF5, KLF6, KLF7, KLF8, KLHDC1, KLHDC10, KLHDC2, KLHDC3, KLHDC4, KLHDC7A, KLHDC8A, KLHDC8B,
KLHDC9, KLHL11, KLHL12, KLHL17, KLHL18, KLHL2, KLHL20, KLHL21, KLHL22, KLHL24, KLHL25, KLHL26, KLHL27, KLHL28, KLHL29, KLHL3, KLHL30, KLHL32, KLHL33, KLHL34, KLHL35, KLHL36, KLHL4, KLHL42, KLHL5,
KLHL6-AS1, KLHL7, KLHL8, KLHL9, KLK1, KLK10, KLK11, KLK12, KLK13, KLK2, KLK4, KLK6, KLK7, KLK8, KLK9, KLKP1, KLLN, KLRD1, KLRF2, KLRG1, KLRG2, KMT2A, KMT2B, KMT2C, KMT2D,
KMT2E, KMT5A, KMT5B, KMT5C, KNCN, KNDC1, KNL1, KNOP1, KNSTRN, KNTC1, KPNA1, KPNA2, KPNA3, KPNA4, KPNA5, KPNA6, KPNA7, KPNB1, KPNB1-DT, KPTN, KRABD1, KRABD2, KRABD3, KRABD4, KRABD5,
KRAS, KRCC1, KREMEN1, KREMEN2, KRI1, KRIT1, KRR1, KRT1, KRT10, KRT10-AS1, KRT13, KRT14, KRT15, KRT16, KRT16P4, KRT17, KRT18, KRT18P5, KRT18P55, KRT19, KRT222, KRT223P, KRT23, KRT24, KRT27,
KRT34, KRT42P, KRT5, KRT6A, KRT6B, KRT6C, KRT7, KRT7-AS, KRT72, KRT73-AS1, KRT74, KRT78, KRT8, KRT80, KRT83, KRT86, KRT8P12, KRT8P41, KRT8P7, KRTAP13-2, KRTAP2-3, KRTAP2-4, KRTAP4-1, KRTAP4-5, KRTAP4-6,
KRTAP4-7, KRTAP4-8, KRTAP5-2, KRTAP5-AS1, KRTCAP2, KRTCAP3, KRTDAP, KSR1, KTI12, KTN1, KTN1-AS1, KXD1, KY, KYAT1, KYAT3, L1CAM, L1CAM-AS1, L1TD1, L2HGDH, L3HYPDH, L3MBTL1, L3MBTL2, L3MBTL3, L3MBTL4, LACC1,
LACTB, LACTB2, LACTB2-AS1, LAD1, LAG3, LAGE3, LAMA1, LAMA2, LAMA3, LAMA4, LAMA5, LAMA5-AS1, LAMB1, LAMB2, LAMB3, LAMC1, LAMC2, LAMC3, LAMP1, LAMP2, LAMP3, LAMP5-AS1, LAMTOR1, LAMTOR2, LAMTOR3,
LAMTOR4, LAMTOR5, LAMTOR5-AS1, LANCL1, LANCL2, LAP3, LAPTM4A, LAPTM4B, LAPTM5, LARGE1, LARGE1-AS1, LARGE2, LARP1, LARP1B, LARP4, LARP4B, LARP4B-DT, LARP6, LARP7, LARS1, LARS2, LAS1L, LASP1, LASP1NB, LAT,
LAT2, LATS1, LATS2, LAX1, LAYN, LBH, LBHD1, LBHD2, LBR, LBX1, LBX2, LCA5, LCA5L, LCAT, LCDR, LCE1B, LCE1C, LCE1E, LCE3A, LCE3D, LCE3E, LCEP1, LCIIAR, LCK, LCLAT1,
LCMT1, LCMT1-AS1, LCMT2, LCN10, LCN12, LCN15, LCN2, LCN6, LCN8, LCNL1, LCOR, LCORL, LCP1, LDAF1, LDAH, LDB1, LDB2, LDC1P, LDHA, LDHB, LDHC, LDHD, LDLR, LDLRAD1, LDLRAD3,
LDLRAD4, LDLRAD4-AS1, LDLRAP1, LDOC1, LEF1, LEF1-AS1, LEFTY1, LEFTY2, LEKR1, LEMD1, LEMD1-AS1, LEMD2, LEMD3, LENEP, LENG1, LENG8, LENG8-AS1, LENG9, LEO1, LEPR, LEPROT, LEPROTL1, LERFS, LETM1, LETM2,
LETMD1, LFNG, LGALS1, LGALS2, LGALS3, LGALS3BP, LGALS4, LGALS7B, LGALS8, LGALS8-AS1, LGALS9, LGALS9C, LGALSL, LGI2, LGI3, LGI4, LGMN, LGR4-AS1, LGR6, LHB, LHFPL1, LHFPL2, LHFPL3, LHFPL4, LHFPL5,
LHFPL6, LHFPL7, LHPP, LHX1, LHX2, LHX3, LHX4, LHX6, LHX9, LIAS, LIAT1, LIF-AS1, LIF-AS2, LIFR, LIFR-AS1, LIG1, LIG3, LIG4, LILRB3, LIMA1, LIMCH1, LIMD1, LIMD2, LIME1, LIMK1,
LIMK2, LIMS1, LIMS2, LIN28B-AS1, LIN37, LIN52, LIN54, LIN7B, LIN7C, LIN9, LINC-PINT, LINC-ROR, LINC00106, LINC00112, LINC00113, LINC00163, LINC00173, LINC00174, LINC00184, LINC00207, LINC00222, LINC00229, LINC00237, LINC00240, LINC00261,
LINC00301, LINC00302, LINC00303, LINC00310, LINC00327, LINC00339, LINC00347, LINC00365, LINC00385, LINC00426, LINC00445, LINC00454, LINC00457, LINC00460, LINC00466, LINC00467, LINC00471, LINC00472, LINC00479, LINC00484, LINC00494, LINC00506, LINC00513, LINC00517, LINC00520,
LINC00523, LINC00533, LINC00540, LINC00543, LINC00570, LINC00574, LINC00589, LINC00592, LINC00605, LINC00612, LINC00616, LINC00620, LINC00629, LINC00632, LINC00652, LINC00656, LINC00662, LINC00664, LINC00667, LINC00668, LINC00671, LINC00678, LINC00680, LINC00682, LINC00685,
LINC00687, LINC00706, LINC00707, LINC00837, LINC00838, LINC00839, LINC00847, LINC00850, LINC00853, LINC00856, LINC00857, LINC00862, LINC00863, LINC00869, LINC00880, LINC00881, LINC00885, LINC00886, LINC00896, LINC00898, LINC00904, LINC00908, LINC00910, LINC00921, LINC00933,
LINC00937, LINC00939, LINC00941, LINC00942, LINC00945, LINC00954, LINC00957, LINC00960, LINC00964, LINC01003, LINC01010, LINC01011, LINC01012, LINC01013, LINC01016, LINC01036, LINC01048, LINC01089, LINC01090, LINC01091, LINC01093, LINC01098, LINC01101, LINC01109, LINC01115,
LINC01116, LINC01117, LINC01124, LINC01126, LINC01128, LINC01132, LINC01133, LINC01134, LINC01140, LINC01143, LINC01144, LINC01145, LINC01149, LINC01152, LINC01159, LINC01168, LINC01192, LINC01201, LINC01205, LINC01206, LINC01210, LINC01224, LINC01227, LINC01229, LINC01231,
LINC01233, LINC01235, LINC01241, LINC01250, LINC01254, LINC01260, LINC01264, LINC01270, LINC01271, LINC01273, LINC01275, LINC01276, LINC01280, LINC01285, LINC01291, LINC01300, LINC01303, LINC01305, LINC01315, LINC01322, LINC01336, LINC01342, LINC01347, LINC01348, LINC01350,
LINC01352, LINC01353, LINC01354, LINC01356, LINC01359, LINC01362, LINC01363, LINC01366, LINC01376, LINC01391, LINC01392, LINC01395, LINC01398, LINC01399, LINC01409, LINC01410, LINC01411, LINC01426, LINC01431, LINC01451, LINC01460, LINC01465, LINC01482, LINC01484, LINC01485,
LINC01502, LINC01503, LINC01504, LINC01508, LINC01511, LINC01513, LINC01514, LINC01516, LINC01523, LINC01526, LINC01535, LINC01537, LINC01547, LINC01549, LINC01550, LINC01551, LINC01558, LINC01559, LINC01562, LINC01564, LINC01565, LINC01569, LINC01572, LINC01585, LINC01586,
LINC01587, LINC01589, LINC01592, LINC01600, LINC01607, LINC01608, LINC01623, LINC01629, LINC01635, LINC01637, LINC01638, LINC01641, LINC01664, LINC01671, LINC01679, LINC01686, LINC01697, LINC01703, LINC01704, LINC01708, LINC01716, LINC01728, LINC01730, LINC01732, LINC01750,
LINC01766, LINC01767, LINC01770, LINC01775, LINC01776, LINC01778, LINC01779, LINC01794, LINC01805, LINC01816, LINC01819, LINC01823, LINC01825, LINC01833, LINC01843, LINC01844, LINC01852, LINC01856, LINC01861, LINC01864, LINC01876, LINC01886, LINC01893, LINC01902, LINC01909,
LINC01910, LINC01914, LINC01915, LINC01920, LINC01932, LINC01944, LINC01954, LINC01960, LINC01962, LINC01968, LINC01970, LINC01972, LINC01978, LINC01982, LINC01988, LINC01989, LINC01990, LINC02014, LINC02015, LINC02016, LINC02018, LINC02026, LINC02028, LINC02029, LINC02037,
LINC02043, LINC02055, LINC02056, LINC02068, LINC02071, LINC02078, LINC02080, LINC02090, LINC02098, LINC02102, LINC02112, LINC02122, LINC02130, LINC02135, LINC02139, LINC02140, LINC02154, LINC02166, LINC02174, LINC02175, LINC02192, LINC02202, LINC02209, LINC02210, LINC02213,
LINC02217, LINC02226, LINC02236, LINC02243, LINC02245, LINC02257, LINC02259, LINC02261, LINC02275, LINC02280, LINC02282, LINC02288, LINC02289, LINC02292, LINC02321, LINC02323, LINC02328, LINC02331, LINC02338, LINC02343, LINC02346, LINC02352, LINC02356, LINC02361, LINC02363,
LINC02366, LINC02380, LINC02393, LINC02395, LINC02396, LINC02408, LINC02410, LINC02411, LINC02432, LINC02449, LINC02453, LINC02454, LINC02458, LINC02473, LINC02482, LINC02509, LINC02518, LINC02525, LINC02526, LINC02532, LINC02535, LINC02541, LINC02545, LINC02547, LINC02569,
LINC02579, LINC02582, LINC02593, LINC02596, LINC02608, LINC02609, LINC02610, LINC02611, LINC02613, LINC02614, LINC02615, LINC02617, LINC02620, LINC02633, LINC02643, LINC02679, LINC02683, LINC02684, LINC02688, LINC02693, LINC02709, LINC02716, LINC02722, LINC02724, LINC02729,
LINC02739, LINC02747, LINC02749, LINC02757, LINC02762, LINC02766, LINC02774, LINC02777, LINC02783, LINC02790, LINC02809, LINC02815, LINC02831, LINC02833, LINC02837, LINC02843, LINC02846, LINC02851, LINC02863, LINC02868, LINC02870, LINC02872, LINC02873, LINC02875, LINC02880,
LINC02882, LINC02889, LINC02891, LINC02897, LINC02901, LINC02908, LINC02909, LINC02941, LINC02945, LINC02950, LINC02954, LINC02955, LINC02958, LINC02961, LINC02980, LINC02981, LINC02982, LINC02983, LINC02985, LINC02987, LINC02991, LINC03002, LINC03008, LINC03009, LINC03011,
LINC03013, LINC03014, LINC03015, LINC03016, LINC03033, LINC03034, LINC03036, LINC03040, LINC03050, LINC03053, LINC03057, LINC03064, LINC03065, LINC03070, LINC03078, LINC03099, LINC03100, LINC03125, LINC03126, LINC03143, LINC03146, LINC03209, LINC03223, LINC03227, LINC03235,
LINGO1, LINGO1-AS1, LINGO1-AS2, LINGO1-AS3, LINS1, LIPA, LIPC-AS1, LIPE, LIPG, LIPH, LIPT1, LIPT2, LIPT2-AS1, LITAF, LITATS1, LIX1L, LIX1L-AS1, LKAAEAR1, LLGL1, LLGL2, LLPH, LLPH-DT, LMAN1, LMAN1L, LMAN2,
LMAN2L, LMBR1, LMBR1L, LMBRD1, LMBRD2, LMCD1, LMF1, LMF1-AS1, LMF2, LMLN, LMNA, LMNB1, LMNB1-DT, LMNB2, LMNTD1, LMNTD2, LMO1, LMO2, LMO4, LMO7, LMO7-AS1, LMTK1, LMTK2, LMTK3, LMX1A,
LMX1B, LMX1B-DT, LNC-LBCS, LNC-RHL1, LNCATV, LNCOC1, LNCPRESS1, LNCTAM34A, LNP1, LNPEP, LNPK, LNX1, LNX1-AS1, LNX1-AS2, LNX2, LOC100128093, LOC100128334, LOC100128770, LOC100129344, LOC100129434, LOC100129589, LOC100130587, LOC100130602, LOC100130612, LOC100131041,
LOC100131496, LOC100287243, LOC100287290, LOC100287808, LOC100288637, LOC100289091, LOC100289230, LOC100289470, LOC100418723, LOC100419318, LOC100419506, LOC100419700, LOC100419851, LOC100419859, LOC100419928, LOC100420011, LOC100420066, LOC100420214, LOC100421116, LOC100421259, LOC100422399, LOC100422497, LOC100505942, LOC100506235, LOC100506405,
LOC100506474, LOC100506869, LOC100507053, LOC100507250, LOC100507336, LOC100533727, LOC100652758, LOC100887072, LOC100996437, LOC100996660, LOC101060000, LOC101926907, LOC101926948, LOC101927018, LOC101927089, LOC101927143, LOC101927164, LOC101927269, LOC101927344, LOC101927410, LOC101927495, LOC101927557, LOC101927572, LOC101927588, LOC101927609,
LOC101927661, LOC101927687, LOC101927702, LOC101927727, LOC101927793, LOC101927825, LOC101927896, LOC101927993, LOC101928053, LOC101928087, LOC101928093, LOC101928254, LOC101928389, LOC101928392, LOC101928417, LOC101928450, LOC101928525, LOC101928596, LOC101928708, LOC101928782, LOC101928796, LOC101928893, LOC101928924, LOC101928965, LOC101928994,
LOC101929106, LOC101929130, LOC101929268, LOC101929269, LOC101929270, LOC101929408, LOC101929494, LOC101929536, LOC101929538, LOC101929566, LOC101929609, LOC101929657, LOC101929718, LOC101930276, LOC102723324, LOC102723413, LOC102723566, LOC102723690, LOC102723834, LOC102723878, LOC102723896, LOC102723971, LOC102724087, LOC102724135, LOC102724159,
LOC102724323, LOC102724434, LOC102724452, LOC102724877, LOC105274304, LOC105369147, LOC105369167, LOC105369306, LOC105369558, LOC105369728, LOC105369885, LOC105369908, LOC105369911, LOC105370024, LOC105370047, LOC105370103, LOC105370169, LOC105370489, LOC105370532, LOC105370586, LOC105370645, LOC105370670, LOC105370764, LOC105370777, LOC105370787,
LOC105370792, LOC105370906, LOC105370921, LOC105370947, LOC105371062, LOC105371083, LOC105371143, LOC105371240, LOC105371335, LOC105371430, LOC105371574, LOC105371773, LOC105371899, LOC105371956, LOC105372066, LOC105372165, LOC105372253, LOC105372295, LOC105372424, LOC105372430, LOC105372435, LOC105372480, LOC105372705, LOC105372710, LOC105372753,
LOC105372988, LOC105373346, LOC105373418, LOC105373496, LOC105373888, LOC105373953, LOC105373974, LOC105374308, LOC105374943, LOC105374971, LOC105375303, LOC105375483, LOC105375635, LOC105375747, LOC105375888, LOC105375977, LOC105376060, LOC105376292, LOC105376713, LOC105376805, LOC105377134, LOC105377155, LOC105377261, LOC105377329, LOC105378305,
LOC105378464, LOC105378482, LOC105378933, LOC105379109, LOC105379178, LOC105379311, LOC105379327, LOC105379350, LOC107984010, LOC107984399, LOC107984643, LOC107984851, LOC107984948, LOC107985020, LOC107985532, LOC107985535, LOC107985579, LOC107985688, LOC107985789, LOC107985876, LOC107986208, LOC107986277, LOC107986448, LOC107986768, LOC112267969,
LOC112268136, LOC112268173, LOC112268198, LOC112268270, LOC112268411, LOC122455340, LOC122526780, LOC124900192, LOC124900193, LOC124900209, LOC124900217, LOC124900245, LOC124900259, LOC124900265, LOC124900268, LOC124900270, LOC124900275, LOC124900312, LOC124900316, LOC124900324, LOC124900329, LOC124900339, LOC124900372, LOC124900375, LOC124900414,
LOC124900430, LOC124900473, LOC124900476, LOC124900481, LOC124900637, LOC124900886, LOC124900891, LOC124900916, LOC124901165, LOC124901196, LOC124901355, LOC124901405, LOC124901582, LOC124901619, LOC124901990, LOC124902062, LOC124902108, LOC124902280, LOC124902453, LOC124902571, LOC124902623, LOC124902629, LOC124902769, LOC124902847, LOC124903031,
LOC124903398, LOC124903422, LOC124903523, LOC124903587, LOC124903629, LOC124903667, LOC124903670, LOC124903750, LOC124903770, LOC124903852, LOC124903931, LOC124903956, LOC124904048, LOC124904137, LOC124904154, LOC124904362, LOC124904411, LOC124904434, LOC124904522, LOC124904535, LOC124904542, LOC124904544, LOC124904546, LOC124904585, LOC124904631,
LOC124904634, LOC124904642, LOC124904686, LOC124904695, LOC124904767, LOC124904769, LOC124904795, LOC124904806, LOC124904890, LOC124904917, LOC124905013, LOC124905068, LOC124905119, LOC124905134, LOC124905176, LOC124906140, LOC124906209, LOC124906346, LOC124906551, LOC124906712, LOC124906892, LOC124907725, LOC124907878, LOC124907880, LOC124907890
